# Inh L2-5 Vip Sox11 (id:308)

Organism: Homo sapiens
Source: Enrichr library HuBMAP ASCT plus B augmented w RNAseq Coexpression
Set type: marker genes of a cell type
Resource: https://hubmapconsortium.github.io/ccf-asct-reporter/

Genes (100):
ADAMTS12, ADAMTSL1, ADGRL2, ADGRL4, ANGPTL2, ANK2, ANTXR1, APBB2, BGN, BMPER, BOC, CACNA2D1, CDH11, CHRDL1, COL11A1, COL12A1, COL1A2, COL3A1, COL4A1, COL4A2, COL5A1, COL5A2, CRMP1, DCLK1, DDR2,
DGKI, DKK3, DOK5, DPYSL3, DZIP1, EDIL3, EDNRA, EFEMP1, FAM13C, FAT4, FBN1, FBXL7, FERMT2, FGF14, FIGN, FLNC, FRZB, FSTL1, GFRA1, GJA1, GLI3, GPC6, GUCY1A2, IGFBP5, KCNT2,
LDB2, LIFR, LRCH2, MAGI1, MAP1B, MMP16, MPDZ, NAV2, NES, NFASC, NLGN1, NTM, PABPC5, PARD3B, PCDH18, PCDHB10, PCDHB12, PCDHB15, PCDHB7, PCDHGB7, PDE1C, PDGFRA, PDZRN3, POSTN, PRICKLE2,
PRKG1, PRRX1, PTN, PTPN21, PTPRD, PTPRG, PXDN, RGS4, RUNX1T1, SEMA6D, SFRP1, SLC16A2, SLIT2, SPOCK1, SULF1, TCEAL7, TENM2, TENM3, THSD7B, THY1, TLN2, TMEM47, TRPC4, ZFHX4, ZNF423
